Organism: Homo sapiens
Source: DISEASES (Jensen lab), knowledge channel; confidence from 1 to 5

Genes annotated directly: confidence 5, MedlinePlus (21):
ASTN2, ATP1A2, CACNA1A, CARF, CFDP1, HPSE2, IGSF9B, IRAG1, KCNK5, MEF2D, MPPED2, NRP1, PHACTR1, PLCE1, PRDM16, PRRT2, RNF213, SCN1A, SLC24A3, SUGCT, YAP1

Term: ICD10:G43
